Organism: Homo sapiens
Source: miEAA, NPInter mature

microRNAs (82):
hsa-miR-1229-3p, hsa-miR-1253, hsa-miR-128-3p, hsa-miR-1297, hsa-miR-1306-3p, hsa-miR-137-3p, hsa-miR-150-3p, hsa-miR-181c-3p, hsa-miR-185-3p, hsa-miR-186-3p, hsa-miR-200a-3p, hsa-miR-200b-3p, hsa-miR-205-3p, hsa-miR-2115-3p, hsa-miR-2116-3p, hsa-miR-216a-3p, hsa-miR-216b-5p, hsa-miR-22-3p, hsa-miR-2278, hsa-miR-26a-2-3p, hsa-miR-26b-3p, hsa-miR-27a-3p, hsa-miR-27b-3p, hsa-miR-28-3p, hsa-miR-302a-3p,
hsa-miR-302c-3p, hsa-miR-302f, hsa-miR-3065-3p, hsa-miR-30a-3p, hsa-miR-30b-3p, hsa-miR-30c-1-3p, hsa-miR-30c-2-3p, hsa-miR-30d-3p, hsa-miR-30e-3p, hsa-miR-3119, hsa-miR-3133, hsa-miR-3139, hsa-miR-3140-3p, hsa-miR-3145-3p, hsa-miR-3163, hsa-miR-335-3p, hsa-miR-33a-3p, hsa-miR-340-3p, hsa-miR-3681-3p, hsa-miR-373-3p, hsa-miR-376c-3p, hsa-miR-383-5p, hsa-miR-409-3p, hsa-miR-410-3p, hsa-miR-4255,
hsa-miR-4257, hsa-miR-4273, hsa-miR-4280, hsa-miR-4305, hsa-miR-4306, hsa-miR-4317, hsa-miR-433-3p, hsa-miR-4465, hsa-miR-494-3p, hsa-miR-495-3p, hsa-miR-497-3p, hsa-miR-532-3p, hsa-miR-545-3p, hsa-miR-548b-3p, hsa-miR-548l, hsa-miR-548n, hsa-miR-548p, hsa-miR-562, hsa-miR-569, hsa-miR-589-3p, hsa-miR-595, hsa-miR-610, hsa-miR-616-3p, hsa-miR-624-3p, hsa-miR-641,
hsa-miR-656-3p, hsa-miR-7-1-3p, hsa-miR-7-2-3p, hsa-miR-708-3p, hsa-miR-761, hsa-miR-885-3p, hsa-miR-92a-1-5p

microRNA set: CTH
